Organism: Sus scrofa
Source: Gene Ontology annotations
Aspect: biological process
Evidence codes: IBA biological aspect of ancestor; IEA electronic annotation

Genes annotated directly (4):
- MYBBP1A (MYB binding protein 1a): involved in, IEA
- PTRH2 (peptidyl-tRNA hydrolase 2): involved in, IBA; IEA
- SIK1 (salt inducible kinase 1): involved in, IEA
- TLE5 (TLE family member 5, transcriptional modulator): involved in, IEA

GO term: positive regulation of anoikis
Any process that activates or increases the frequency, rate or extent of anoikis.
Identifier: GO:2000210
Synonyms: positive regulation of detachment induced cell death; positive regulation of suspension induced apoptosis
Parent terms: is a positive regulation of apoptotic process; is a regulation of anoikis
Regulates: positively regulates anoikis
